Organism: Homo sapiens
Source: miEAA, GO Annotations indirect mature

microRNAs (13):
- hsa-miR-6736-5p
- hsa-miR-26b-5p
- hsa-miR-3652
- hsa-miR-6842-3p
- hsa-miR-6776-5p
- hsa-miR-889-5p
- hsa-miR-6760-5p
- hsa-miR-5787
- hsa-miR-5589-5p
- hsa-miR-1262
- hsa-miR-4430
- hsa-miR-4505
- hsa-miR-4701-3p

microRNA set: mitral valve development (GO:0003174)
